Set: transmembrane receptor protein kinase activity (GO:0019199)
Species: Caenorhabditis elegans
Database: WormEnrichr library Coexpression Predicted GO Molecular Function 2018
Set type: genes predicted for the term from their co-expression with genes already linked to it

Genes (103):
vhp-1, saeg-1, ccch-1, aex-3, gbb-1, lin-14, F21D12.3, ZC190.4, sma-10, tom-1, gpcp-1, cccp-1, pgp-10, avr-15, inx-10, bar-1, trak-1, unc-82, pde-4, pdfr-1, mef-2, unc-103, slo-2, Y70G10A.3, aat-5,
inx-6, slo-1, pef-1, ipp-5, vab-10, soc-2, egl-15, mgl-2, egl-44, nhl-1, sem-4, che-3, pitp-1, fut-8, unc-53, hif-1, rpm-1, unc-10, lin-18, lat-2, kin-29, dnbp-1, klp-4, mca-2, tub-2,
unc-43, dlk-1, tat-2, unc-68, unc-13, gid-2, mrp-1, unc-49, unc-80, tax-6, atgp-1, cca-1, egl-19, unc-14, F54D1.6, kin-36, F43B10.1, inx-5, vha-5, klp-3, kgb-1, eps-8, hda-4, sma-9, abts-3,
unc-89, F22E12.1, nhr-3, kcc-2, gap-1, unc-73, let-756, unc-9, gpa-17, dep-1, inx-1, nep-2, ace-2, kin-2, kvs-5, twk-8, exc-7, ckr-2, mlk-1, tps-1, mct-4, tpa-1, gon-1, clip-1, camt-1,
plc-1, unc-96, unc-36
